Organism: Mus musculus
Source: Gene Ontology annotations
Aspect: molecular function
Evidence codes: IBA biological aspect of ancestor; IDA direct assay; IEA electronic annotation; ISO sequence orthology

Genes annotated directly (6):
- Dclre1b (DNA cross-link repair 1B): enables, IBA
- Pld3 (phospholipase D family member 3): enables, IDA PMID:30111894; IEA; ISO
- Dclre1a (DNA cross-link repair 1A): enables, IBA; ISO
- Pld4 (phospholipase D family member 4): enables, IDA PMID:30111894; IEA; ISO
- Dclre1c (DNA cross-link repair 1C): enables, IBA
- Exo1: enables, IEA; IBA; ISO

Further genes annotated to more specific terms (2):
Mgme1, Exo5

GO term: 5'-3' DNA exonuclease activity
Catalysis of the sequential cleavage of mononucleotides from a free 5' terminus of a DNA molecule.
Identifier: GO:0035312
Synonyms: 5'-3' exodeoxyribonuclease activity
Parent terms: is a 5'-3' exonuclease activity; is a DNA exonuclease activity, producing 5'-phosphomonoesters
Child terms with annotated genes: single-stranded DNA 5'-3' DNA exonuclease activity (4); double-stranded DNA 5'-3' DNA exonuclease activity (1)
